Relations of Homo sapiens MFN2 in curated interaction databases, through Pathway Commons

MFN2 interacts with ACTBL2 (BioGRID) [PMID 32877691]; ADSL (BioGRID) [PMID 32877691]; AIP (BioGRID) [PMID 32877691]; AKAP1 (BioGRID) [PMID 32877691, 33961781, 34079125]; ALDH3A2 (BioGRID) [PMID 32877691]; ATXN3 (BioGRID) [PMID 32877691]; BAG2 (BioGRID) [PMID 32877691]; BAK1 (IntAct/DIP) [PMID 17606912, 19168699]; C3orf18 (BioGRID) [PMID 33961781]; C9orf72 (BioGRID) [PMID 32877691]; CACYBP (BioGRID) [PMID 32877691]; CDC34 (BioGRID) [PMID 29564676]; CDC37 (BioGRID) [PMID 32877691]; CFAP36 (BioGRID) [PMID 32877691]; CIP2A (BioGRID) [PMID 32877691]; CLTC (BioGRID) [PMID 32877691]; CRYBG3 (BioGRID) [PMID 32877691]; CSTPP1 (BioGRID) [PMID 32877691]; CTBP1 (BioGRID) [PMID 36688959]; CYP2C19 (BioGRID) [PMID 33961781]; DIP2A (BioGRID) [PMID 32877691]; DIPK2A (BioGRID) [PMID 31251111]; DNM1L (BioGRID) [PMID 32877691]; EDEM1 (BioGRID) [PMID 32423001]; EGLN3 (BioGRID) [PMID 26972000].
MFN2 interacts with EXD2 (BioGRID) [PMID 32877691]; FADD (IntAct) [PMID 34591642]; FKBP4 (BioGRID) [PMID 32877691]; FKBP8 (BioGRID) [PMID 32877691]; GHITM (IntAct/BioGRID) [PMID 28514442, 33961781]; GLMN (BioGRID) [PMID 32877691]; GOLGA3 (BioGRID) [PMID 32877691]; GYPA (BioGRID) [PMID 33961781]; HDAC6 (BioGRID) [PMID 26210454]; HSCB (IntAct/BioGRID) [PMID 28380382]; HSPA5 (BioGRID) [PMID 36042349]; HUWE1 (BioGRID) [PMID 22748923, 30217973]; IBTK (BioGRID) [PMID 32877691]; IPO5 (BioGRID) [PMID 32877691]; KDF1 (BioGRID) [PMID 32239614]; KIF14 (BioGRID) [PMID 31586073]; KIFBP (BioGRID) [PMID 32877691]; LARP4 (BioGRID) [PMID 32877691]; LRRC49 (BioGRID) [PMID 32877691]; LRRK2 (IntAct/BioGRID) [PMID 24282027]; MAPK9 (BioGRID) [PMID 22748923]; MARCHF5 (IntAct/BioGRID/HPRD) [PMID 16936636, 23727017, 26186194, 26210454, 28514442, 32877691 and 2 more]; MAVS (BioGRID) [PMID 20661427, 32877691]; MFN1 (IntAct/DIP/BioGRID) [PMID 17606912, 19052620, 27713096, 28514442, 33961781, 35271311]; MTCH1 (BioGRID) [PMID 32877691].
MFN2 interacts with MYH10 (BioGRID) [PMID 32877691]; MYO19 (BioGRID) [PMID 32877691]; NAA15 (BioGRID) [PMID 32877691]; NAXE (BioGRID) [PMID 33356389]; NBR1 (BioGRID) [PMID 32877691]; NIPSNAP1 (BioGRID) [PMID 32877691]; NIPSNAP2 (BioGRID) [PMID 32877691]; NSFL1C (BioGRID) [PMID 32877691]; NTRK1 (BioGRID) [PMID 25921289]; NUDC (BioGRID) [PMID 32877691]; NUDCD3 (BioGRID) [PMID 32877691]; NXF1 (BioGRID) [PMID 22658674]; OCIAD1 (BioGRID) [PMID 32877691]; OCRL (BioGRID) [PMID 32877691]; PIH1D1 (BioGRID) [PMID 32877691]; PINK1 (IntAct/DIP/BioGRID) [PMID 23620051, 35042405]; PLEKHA4 (BioGRID) [PMID 31091453]; PPP4R1L (BioGRID) [PMID 33961781]; PRKAR2A (BioGRID) [PMID 32877691]; PRKAR2B (BioGRID) [PMID 32877691]; PRKCI (BioGRID) [PMID 32877691]; PRKN (IntAct/DIP/BioGRID) [PMID 21615408, 23060438, 23503661, 23620051, 25915564, 29676259 and 4 more]; PSMA1 (BioGRID) [PMID 32877691]; PSMA2 (BioGRID) [PMID 32877691]; PSMA3 (BioGRID) [PMID 32877691].
MFN2 interacts with PSMA5 (BioGRID) [PMID 32877691]; PSMA6 (BioGRID) [PMID 32877691]; PSMA7 (BioGRID) [PMID 32877691]; PSMB1 (BioGRID) [PMID 32877691]; PSMB3 (BioGRID) [PMID 32877691]; PSMB4 (BioGRID) [PMID 32877691]; PSMB5 (BioGRID) [PMID 32877691]; PSMB6 (BioGRID) [PMID 32877691]; PSMB7 (BioGRID) [PMID 32877691]; PSMC1 (BioGRID) [PMID 32877691]; PSMC2 (BioGRID) [PMID 32877691]; PSMC3 (BioGRID) [PMID 32877691]; PSMC4 (BioGRID) [PMID 32877691]; PSMC5 (BioGRID) [PMID 32877691]; PSMC6 (BioGRID) [PMID 32877691]; PSMD1 (BioGRID) [PMID 32877691]; PSMD11 (BioGRID) [PMID 32877691]; PSMD13 (BioGRID) [PMID 32877691]; PSMD2 (BioGRID) [PMID 32877691]; PSMD4 (BioGRID) [PMID 32877691]; PSMD6 (BioGRID) [PMID 32877691]; PSMD7 (BioGRID) [PMID 32877691]; REEP5 (IntAct/BioGRID) [PMID 28514442, 33961781]; RHOT2 (BioGRID) [PMID 32877691]; RNF4 (BioGRID) [PMID 29180619].
MFN2 interacts with RPS27A (DIP) [PMID 23620051]; SAMM50 (IntAct/BioGRID) [PMID 27059175, 29874585]; SLC25A38 (BioGRID) [PMID 26813789]; SLC25A46 (BioGRID) [PMID 28057766, 32877691]; SMAD2 (IntAct) [PMID 18729074]; SMCR8 (BioGRID) [PMID 32877691]; SNAP47 (BioGRID) [PMID 32877691]; SQSTM1 (BioGRID) [PMID 32877691, 33545068]; ST13 (BioGRID) [PMID 32877691]; STIP1 (BioGRID) [PMID 32877691]; TCHP (IntAct/BioGRID) [PMID 20930847, 29921586]; TDRKH (BioGRID) [PMID 32877691]; THY1 (BioGRID) [PMID 33961781]; TMEM160 (BioGRID) [PMID 32877691]; TOP3B (BioGRID) [PMID 35748872]; TPGS1 (BioGRID) [PMID 32877691]; TPM3 (BioGRID) [PMID 32877691]; TPM4 (BioGRID) [PMID 32877691]; TRAK2 (BioGRID) [PMID 33961781]; TRIM67 (BioGRID) [PMID 36215168]; TTC1 (BioGRID) [PMID 32877691]; TTC4 (BioGRID) [PMID 32877691]; TXNL1 (BioGRID) [PMID 32877691]; UBA52 (DIP) [PMID 23620051]; UBB (DIP/BioGRID) [PMID 23620051, 32877691].
MFN2 interacts with UBC (IntAct/DIP) [PMID 23620051]; UBE2N (BioGRID) [PMID 24023840]; UBR4 (BioGRID) [PMID 32877691]; UBXN4 (BioGRID) [PMID 32877691]; VCP (IntAct/BioGRID) [PMID 23498974, 29676259, 32877691]; VCPIP1 (BioGRID) [PMID 32877691]; VPS13D (BioGRID) [PMID 32877691]; VSIG1 (IntAct/BioGRID) [PMID 28514442, 33961781]; WDR41 (BioGRID) [PMID 32877691]; YKT6 (BioGRID) [PMID 32877691]; ZRANB1 (BioGRID) [PMID 35944360]; ZZEF1 (BioGRID) [PMID 32877691].